Relations of Homo sapiens VPS37B in curated interaction databases, through Pathway Commons

VPS37B interacts with AHCY (IntAct) [PMID 28877994]; AKR7A2 (BioGRID) [PMID 33961781]; ASXL2 (BioGRID) [PMID 36180891]; ASXL3 (BioGRID) [PMID 36180891]; BAG3 (IntAct/BioGRID) [PMID 32296183]; BYSL (IntAct/BioGRID) [PMID 25416956, 32296183]; CD2AP (IntAct) [PMID 17853893]; CDC73 (IntAct/BioGRID) [PMID 25416956]; CEP55 (IntAct/BioGRID/HPRD) [PMID 17853893, 25659891, 33961781, 35271311]; CFTR (IntAct) [PMID 36012204]; CRK (IntAct/BioGRID) [PMID 35044719]; CTTN (IntAct) [PMID 28877994]; DCUN1D1 (IntAct/BioGRID) [PMID 25416956]; DNAJB1 (BioGRID) [PMID 26344197]; ENKD1 (IntAct/BioGRID) [PMID 32296183]; ERCC1 (IntAct/BioGRID) [PMID 25416956, 31515488]; EXOC8 (IntAct/BioGRID) [PMID 32296183]; FBF1 (IntAct/BioGRID) [PMID 25416956]; FOXA1 (BioGRID) [PMID 30572598]; GOLGA2 (BioGRID) [PMID 35271311]; GORASP2 (IntAct/BioGRID) [PMID 32296183]; GRB2 (IntAct/BioGRID) [PMID 28514442, 31980649, 33961781]; HGS (IntAct/BioGRID) [PMID 26871637, 32296183]; KAT6A (BioGRID) [PMID 36180891]; KDM1A (IntAct/BioGRID) [PMID 32296183].
VPS37B interacts with LNX1 (IntAct/BioGRID) [PMID 32296183]; MVB12A (BioGRID) [PMID 24284069, 26344197, 35271311]; MVB12B (BioGRID) [PMID 35271311]; NAPA (IntAct) [PMID 28877994]; NAPG (IntAct) [PMID 28877994]; NCK2 (IntAct/BioGRID) [PMID 25416956, 32296183]; NIF3L1 (BioGRID) [PMID 26344197]; OSTF1 (BioGRID) [PMID 32296183]; PDLIM7 (IntAct) [PMID 28514442]; PHGDH (IntAct) [PMID 28877994]; PLEKHA4 (BioGRID) [PMID 31091453]; PLEKHA7 (IntAct) [PMID 28877994]; PRKAA1 (IntAct/BioGRID) [PMID 25416956]; PRKAA2 (IntAct/BioGRID) [PMID 32296183]; QARS1 (IntAct/BioGRID) [PMID 25416956, 32296183]; RIGI (BioGRID) [PMID 32513696]; RPN1 (IntAct) [PMID 28877994]; RPRD1A (BioGRID) [PMID 26344197]; RPRD1B (IntAct) [PMID 28877994]; RPSA (IntAct) [PMID 28877994]; RRBP1 (IntAct) [PMID 28877994]; RSPRY1 (IntAct) [PMID 28877994]; SAFB (IntAct) [PMID 28877994]; SDC4 (IntAct) [PMID 28877994]; SEC13 (IntAct) [PMID 28877994].
VPS37B interacts with SEC23A (IntAct) [PMID 28877994]; SEC23B (IntAct) [PMID 28877994]; SEC24C (IntAct) [PMID 28877994]; SEH1L (IntAct) [PMID 28877994]; SEMA7A (IntAct) [PMID 28877994]; SEPHS1 (IntAct) [PMID 28877994]; SEPTIN2 (IntAct) [PMID 28877994]; SEPTIN7 (IntAct) [PMID 28877994]; SERPINH1 (IntAct) [PMID 28877994]; SET (IntAct) [PMID 28877994]; SETD1A (IntAct) [PMID 28877994]; SF1 (IntAct) [PMID 28877994]; SFPQ (IntAct) [PMID 28877994]; SGF29 (IntAct) [PMID 28877994]; SGTA (IntAct) [PMID 28877994]; SH3GL1 (IntAct) [PMID 28877994]; SH3KBP1 (IntAct/BioGRID) [PMID 19531213, 26344197, 28877994]; SH3YL1 (IntAct/BioGRID) [PMID 21516116, 25416956, 31492760, 32296183]; SHKBP1 (IntAct) [PMID 28877994]; SIPA1L3 (IntAct) [PMID 28877994]; SLBP (IntAct) [PMID 28877994]; SMARCD1 (IntAct/BioGRID) [PMID 21516116, 25416956, 32296183]; SMN1 (IntAct) [PMID 28877994]; SMN2 (IntAct) [PMID 28877994]; SMTN (IntAct) [PMID 28877994].
VPS37B interacts with SNRNP70 (IntAct) [PMID 28877994]; SNW1 (IntAct) [PMID 28877994]; SNX9 (IntAct) [PMID 28877994]; SORBS1 (IntAct) [PMID 28877994]; SORBS2 (IntAct) [PMID 28877994]; SORBS3 (IntAct/BioGRID) [PMID 25416956]; SPINT1 (IntAct) [PMID 28877994]; SPTAN1 (IntAct) [PMID 28877994]; SPTBN1 (IntAct) [PMID 28877994]; SQSTM1 (IntAct) [PMID 28877994]; SRC (IntAct) [PMID 28877994]; SRRM2 (IntAct) [PMID 28877994]; SRRT (IntAct) [PMID 28877994]; SSR1 (IntAct) [PMID 28877994]; STOML2 (IntAct) [PMID 28877994]; STON2 (IntAct) [PMID 28877994]; TLE5 (IntAct/BioGRID) [PMID 25416956, 32296183]; TNIP2 (BioGRID) [PMID 27609421]; TSG101 (BIND/IntAct/BioGRID/HPRD) [PMID 15218037, 15240819, 17853893, 19542561, 22405001, 22939629 and 5 more]; UBAP1 (IntAct/BioGRID) [PMID 28514442, 33961781]; UBASH3A (IntAct/BioGRID) [PMID 32296183]; UBASH3B (IntAct/BioGRID) [PMID 25416956, 32296183]; UBQLN2 (BioGRID) [PMID 33277362]; UMAD1 (BioGRID) [PMID 35271311]; UNC13D (BioGRID) [PMID 22939629].
VPS37B interacts with USP14 (BioGRID) [PMID 22939629]; VCP (BioGRID) [PMID 29540532]; VPS25 (BioGRID) [PMID 35271311]; VPS28 (IntAct/BioGRID/HPRD) [PMID 15218037, 17853893, 21516116, 25416956, 26186194, 26344197 and 5 more]; WARS1 (BioGRID) [PMID 26344197]; WDR12 (BioGRID) [PMID 22939629]; XPO1 (BioGRID) [PMID 22939629, 26673895]; XPO7 (BioGRID) [PMID 22939629]; YBX1 (BioGRID) [PMID 26343856].
VPS37B is in a complex with MVB12A (IntAct) [PMID 14681455, 17145965, 18005716, 32424346]; MVB12B (IntAct) [PMID 14681455, 17145965, 18005716, 32424346]; TSG101 (IntAct/CORUM) [PMID 14681455, 15218037, 17145965, 18005716, 21757351, 22405001 and 1 more]; UBAP1 (IntAct) [PMID 14681455, 17145965, 18005716, 21757351, 22405001, 32424346]; VPS28 (IntAct/CORUM) [PMID 14681455, 15218037, 17145965, 18005716, 21757351, 22405001 and 1 more].